Disease: Limited elbow movement
Species: Homo sapiens
Database: DisGeNET, all sources
UMLS: C1849955
Class: Finding

Score 0.1 to 0.3 (13):
COL2A1, FHL1, HRAS, PCYT1A, PTPN11, SHOX, SMC1A, DYSF, SMC3, RECQL4, SALL4, COLEC11, B3GLCT
